# T cell, Liver

Organism: Homo sapiens
Source: CellMarker 2.0
Tissue: Liver
Condition: normal

Marker genes (20):
- CD8A (CD8 subunit alpha): reported as CD8; experiment (PMID 17444855, 20056076, 20955462, 22863037)
- NCAM1 (neural cell adhesion molecule 1): reported as CD56; experiment (PMID 33774059)
- CD244 (CD244 molecule): reported as 2B4; experiment (PMID 24148617)
- CCR6 (C-C motif chemokine receptor 6): experiment (PMID 33774059)
- CD27 (CD27 molecule): experiment (PMID 11857339)
- CD69 (CD69 molecule): experiment (PMID 33268509)
- CD4 (CD4 molecule): experiment (PMID 11857339, 17444855, 20056076, 20955462)
- CD3E (CD3 epsilon subunit of T-cell receptor complex): experiment (PMID 33268509)
- TCRalpha/beta: experiment (PMID 22863037)
- PDCD1 (programmed cell death 1): reported as PD-1; experiment (PMID 24148617)
- CD3D25: experiment (PMID 34103479)
- CD3: experiment (PMID 11558462, 12663233, 14571725, 17444855, 20955462, 29117436)
- CD7 (CD7 molecule): experiment (PMID 10827150, 33268509, 7539656)
- PTPRC (protein tyrosine phosphatase receptor type C): reported as CD45; experiment (PMID 22863037)
- CD3D (CD3 delta subunit of T-cell receptor complex): experiment (PMID 33268509, 34335581)
- CD28 (CD28 molecule): experiment (PMID 22863037)
- CD2 (CD2 molecule): experiment (PMID 33268509)
- CD58 (CD58 molecule): experiment (PMID 10827150)
- IL2RA (interleukin 2 receptor subunit alpha): reported as CD25; experiment (PMID 20056076)
- CD45RO: experiment (PMID 11857339, 12663233)

Cell Ontology: CL:0000084
Papers: Tracing the expression of CD7 and other antigens during T- and myeloid-cell differentiation in the human fetal liver and thymus. Leukemia & lymphoma 1995 (PMID 7539656) | Differential expression of lymphoid and myeloid markers on differentiating hematopoietic stem cells in normal and tumor-bearing adult human liver. Hepatology (Baltimore, Md.) 2000 (PMID 10827150) | T-cell-rich B-cell lymphoma in a ring-tailed lemur (Lemur catta). Journal of zoo and wildlife medicine : official publication of the American 2001 (PMID 11558462) | Cellular and molecular requirements for the recall of IL-4-producing memory CD4(+)CD45RO(+)CD27(-) T cells during protection induced by attenuated Plasmodium falciparum sporozoites. European journal of immunology 2002 (PMID 11857339) | Evidence for a sub-morphological inflammatory process in the liver in haemochromatosis. Journal of hepatology 2003 (PMID 12663233) | Localization of T and B lymphocytes in histologically normal adult human donor liver. Hepato-gastroenterology 2003 (PMID 14571725) | Hepatitis E virus infection and fulminant hepatic failure during pregnancy. Journal of gastroenterology and hepatology 2007 (PMID 17444855) | [Generation and preliminary functional study of a CD133-2-harboring L929 cell line]. Xi bao yu fen zi mian yi xue za zhi = Chinese journal of cellular and molecular immunology 2010 (PMID 20056076)
